Transcription factor: GLMP (glycosylated lysosomal membrane protein)
Species: Homo sapiens
Database: ChEA3 tissue library, all tissues
Content: genes co-expressed with the factor in samples of this tissue

Co-expressed genes (300):
PPP1R37 B3GNT6 AC092641.2 GRN FTL CD68 NPC2 CTSD CTSB CD63 LGMN AURKAP1 GBA1 ARIH2OS CTSZ CTSA RNASE1 CAPG C1QA C1QC CDC42P1 LCA5L FCGRT ACP5 RAB7B
IFI30 STAB1 TMEM51 ABCD1 TSPAN4 VSIG4 SPHK1 FOLR2 LAMP1 TLL1 FUCA1 ACP2 HMOX1 SLC15A3 HEXA NAGLU ECM1 CTSL CD163 SUPT20HL1 PIGUP1 NINJ1 SULT6B1 MAN2B1 PSAP
TREM2 BRI3 HEXB NPL SIGLEC1 PLOD3 CD14 ENG GM2A LILRB5 TOM1 PTGES3P3 BCAP31 LILRB4 ANXA5 MGAT1 DNASE2 GAA CMKLR1 PLAUR PI4K2A PLEKHO2 MMP9 METRNL MSC
OSGIN1 EMILIN2 ABHD12 SLC10A7 FAM20C PLD3 CYP27A1 MLANA MMP14 AMDHD2 GPNMB CLCN7 DPY19L1P1 MMP19 ICAM1 VAT1 NUCB1 GPX1 CREG1 RP11-295K3.1 HM13 LYSMD4 TCN2 MS4A4A CDC42P2
RAB3IL1 NR1H3 SQSTM1 ADAP2 HS1BP3 CD81 FAM167B PLTP OLFML2B GPR84 CEBPZOS LHFPL2 PKD2L1 HSD3B7 FPR3 S100A11 RP1-191J18.65 SEMA6B TPP1 DAB2 GSTO1 TYROBP VPS35P1 RP11-342F17.2 UAP1L1
LRPAP1 HNRNPA1P56 MCOLN1 TTYH3 SQOR SLC26A11 SPNS1 DRAM1 SLAMF8 TPRA1 FTH1 PEPD PXDC1 RAB20 NAGA NRP2 MAFB CD276 LGALS1 EVA1B SRC P2RY6 TYR TNS3 C3AR1
SLC49A3 SPSB1 PLA2G7 HSD17B14 APOE RAB5C AC000095.9 CSF1R TNFRSF14 C2 CTD-2192J16.22 NEFMP1 CAMK1 RNH1 C11orf65 SLCO2B1 IFNGR2 CCR5 GNS AC074141.1 JOSD2 TSPO TUBBP6 SLC45A2 AC037459.4
RHOC AMPD3 TICAM1 CD4 GNPTG WDR81 ARSA SGSH XXBAC-BPG116M5.17 UBTD1 NECTIN2 BAX PLA2G15 GRINA SCPEP1 CSTB FUCA2 PROCR ATP6V1F CYP1B1 PLXND1 APOC1 ADORA3 NEU1 SOX10
PILRA SLC37A2 CEBPB CD163L1 PRSS36 ASAH1 ITGB5 TFE3 GPR137B DPP7 LY96 PPIB RPL23AP83 TYMP PSEN2 LACTB CRYBB1 MERTK KIAA0930 FCER1G KCNK13 CCRL2 SIRPA IER3 SLC2A6
CXCL16 TBC1D2 MELTF CORO1B ARPC4 TUBB4AP1 CYB561A3 TMBIM1 LMNA SIL1 HNRNPA1P2 TIMP2 LGALS3BP SLC39A1 SDF4 C11orf24 PMEL MSR1 VPS18 SLC24A5 CCL2 MYL5 OSCAR ATP6V0E1 AP2S1
PGAP6 LACC1 AP5Z1 CCR1 CST3 GAPDHP46 SERTAD1 FAM50A SLC39A13 SLC7A7 SMPD1 PLOD1 PTGES3P1 POMZP3 VAC14 IL1RN FLVCR2 CTSK SLC16A3 CD151 MYDGF NBL1 RRAS ADA2 SLC43A3
COL23A1 EHD4 VMO1 TMED9 RCN3 RELB NFKBIE KCNN4 BCL3 YIF1A EMP3 TNFSF12-TNFSF13 TRIP10 IFITM10 ATP6V0D1 HNMT LMAN2 SIGLEC9 GPAA1 STX4 CRTAP RAB32 IL10 RNASEK PLEKHM2
